# ZNF165 (zinc finger protein 165)

Organism: Homo sapiens
Source: ChEA3 tissue library, adipose
Content: genes co-expressed with the factor in samples of this tissue

Co-expressed genes (300):
PIH1D2, SSR2, DYNLT2B, HSBP1, CENPS, C8orf48, GTF2F2, EEF1B2, RAB13, TAF9, FKBPL, OSTC, TIMCC, CDK7, GON7, GMNN, MORN2, SRP72, ARFGAP3, PFDN4, CCT8, ARL3, PIERCE2, PDIA6, ALG5,
THAP10, PUS3, RPL6, DCTD, RDH14, BFAR, PIGK, VTA1, RPF2, ATXN10, DDOST, YIPF5, DNAJC12, KDELR2, FANCF, TCEAL8, NUCB2, NAT1, FKBP1B, TRIAP1, CFAP53, IL17RB, SERP2, EEF1E1, MYDGF,
STRAP, TIPRL, COPZ1, THG1L, CCT6A, PRDX4, TMED9, TXN, NPM1, REXO4, RNF113A, GLT8D1, GRSF1, CBX3, YAE1, GPX7, NUFIP1, RWDD4, SARNP, ARF4, MINPP1, CFAP184, EIF3M, TMEM14A, DSCC1,
GLO1, SLC39A7, SEC61G, TMEM263, ADPRM, C18ORF21, CLP1, SEC11C, DENR, SF3B6, GSPT2, EIF3I, EML5, SHLD3, C14orf119, IFT57, CISD2, LRRC42, IFTAP, PRMT6, AP3S1, PFN2, FUCA2, ZBED8L, DYNLT1,
MRPL13, PDZD11, SMARCA1, METAP2, TCEAL1, OAT, CCNE1, ERLEC1, CEP15, SMIM10, ERGIC3, TM2D2, SNRPD3, MSL3B, NIFK, TRAPPC2B, TCTN3, BEX3, TIMM17A, MIS18A, PPIA, SWI5, ZNF214, DPCD, EIF2S2,
IER3IP1, RPL14P1, PLPP6, CNIH1, RPL14, EXTL2, DNAAF2, PSMA5, ACTR10, CCT4, ZNF287, TCEAL9, SERP1, EID2, CCDC110, RPLP0, SLC25A38, RPL10A, JAGN1, TRAM1, PDIA3, COPB2, PDIA5, EMC7, COMMD8,
UBE2E1, OLA1, HSPD1, C10orf88, MTX2, RPS27A, EIF3H, ALG2, SS18L2, GAR1, NKRF, NIPSNAP1, CISD1, IFI27L2, SNRPE, KRT10-AS1, MAD2L1BP, SMIM13, RPL26L1, GOLM1, FCF1P2, TRIM61, RLIG1, ZNF581, ZNF239,
HARS1, NIP7, QPCT, MMADHC, TPMT, ARMCX6, RRAGA, DAP, TWNK, YWHAQ, RPF1, ENOPH1, AP1S1, GPX8, S100A3, PLP2, PREP, MBLAC2, YKT6, CFAP300, ZNF416, RPL22L1, EIF3F, TFG, LNP1,
NDUFAF2, RBMX2, YEATS4, MORN4, EIF2A, BZW2, SSBP1, GSTO1, HDAC2, CDK2AP1, DSTNP2, RPL36A, IKBIP, SLC35B2, TFB1M, ACTL6A, MRPL33, FBL, NIPA2, REXO2, AAGAB, SARS1, XRCC4, TAF7, ELOVL4,
TMEM60, RSL24D1, CENPW, GSKIP, GET1, PSMB7, KARS1, PSMB5, SELENOF, ARL1, RPL29P19, SNU13, CBX1, METTL18, DEPDC7, ZNF425, PPIC, ING2, RPS7, FUNDC1, EEF1G, ARMCX2, DNAJB11, NSF, TWF1,
POMP, TSLIG3A, RPS24, NUDT11, MRPL51, C4orf46, ZFP69B, MRPL15, SEC13, THAP1, NAP1L5, MGME1, MANF, NOB1, RPL23AP49, SLC25A14, METAP1, PSMA1, RPL24, TEX30, TXNDC17, RBM18, SEC61A1, HMGN1, SHLD2P1,
BBS12, ZBTB9, STK16, PEX7, SEC61B, PEX12, IGBP1, CCNB1IP1, RAN, PRPH2, PET117, ASPHD1, MORF4L2, WDR53, ATIC, P4HB, ILF2, TTC8, RTL8B, EMP3, TMEM9B, LYAR, PSMA4, NCBP2, EIF3D
